Cell type: NK cells, small intestine
Species: Homo sapiens
Database: Human Reference Atlas ASCT+B tables
Located in: Lamina propria/Gut associated lymphoid tissue (GALT)
Organ: small intestine

Protein markers (4):
- NCAM1 (neural cell adhesion molecule 1)
- KLRK1 (killer cell lectin like receptor K1)
- B3GAT1 (beta-1,3-glucuronyltransferase 1)
- ITGAX (integrin subunit alpha X)
